# PMC9643577-Table2.XLSX-Down-male-Gene Symbol

Organism: Homo sapiens
Source: Enrichr library Rummagene signatures
Set type: gene sets mined from supplementary tables of open-access papers
Resource: https://rummagene.com/

Labelled down (932):
ABAT, ABCA13, ABCC12, ABRAXAS1, ABTB1, ACACA, ACE, ACHE, ACOT11, ACSL6, ACSM2A, ACSM2B, ACTN2, ACVR2B, ADAM20, ADAM22, ADGB, ADGRF3, AFDN, AGBL5, AGFG2, AGO2, AGO4, AJM1, AK7,
AKAP14, AKAP4, AKIRIN1, AKR1E2, ALB, ALDH3A2, ALDH6A1, ALDOB, AMER2, AMIGO3, ANKEF1, ANP32A, ANP32CP, ANPEP, AP1S1, AP1S3, APLF, AQP12A, AQP12B, ARHGAP23, ARHGEF12, ARMC10, ARNT, ASCL1, ATF7,
ATG9B, ATP11B, ATP2A3, ATP2B3, ATP4A, ATP5F1A, ATP6V0A1, AURKA, AVPR1B, AXIN2, AZGP1, B3GALNT1, B4GALNT2, B4GALT6, BACE1, BAIAP2, BBIP1, BCAN, BCAT1, BCL2L11, BCL2L14, BEST3, BHLHA15, BHLHE41, BLTP3B,
BLVRA, BMP10, BMPR2, BNIP3, BOK, BOLA3, BPIFB2, BPNT2, BRS3, BSPRY, BTF3, BTG2, C5, CA7, CABP2, CACNA1E, CACNG3, CACNG4, CADPS, CALN1, CAMK2N2, CAPRIN2, CARMIL2, CASR, CATSPER1,
CATSPERB, CBS, CCDC14, CCDC148, CCDC160, CCDC169-SOHLH2, CCDC181, CCDC198, CCDC62, CCDC88A, CCDC97, CCIN, CCNG1, CCNI, CD24, CD37, CD46, CD79B, CDC25A, CDC42SE1, CDH10, CDH19, CDON, CEACAM1, CEACAM5,
CEACAM6, CEACAM7, CELF4, CELSR3, CEP70, CFAP100, CFAP157, CFAP251, CFAP276, CFAP68, CFAP69, CFDP1, CHAF1B, CHKA, CHN2, CHRM3, CHST5, CHST6, CIBAR1, CLCN4, CLIP3, CLMN, CLPB, CMYA5, CNOT7,
CNTN4, COA3, COCH, COL4A3, CR2, CRACDL, CRAMP1, CRISP1, CT45A1, CT45A10, CT45A2, CT45A3, CT45A5, CT45A6, CT45A7, CT45A8, CT45A9, CTDP1, CTH, CTNNA2, CTNND2, CTTNBP2, CXCL11, CXCL17, CXCR6,
CXXC4, CYP11B1, CYP11B2, CYP19A1, CYP2E1, CYP4V2, DAZ1, DAZ2, DAZ3, DAZ4, DAZL, DBT, DCDC2B, DCTN2, DCUN1D1, DDN, DEFB107A, DEFB107B, DEFB4A, DEFB4B, DERL1, DIPK2B, DIRAS1, DLG4, DLGAP1,
DMD, DMRT3, DMRTC2, DNAAF1, DNAAF4, DNAH1, DNAH7, DNAI4, DNAJB9, DNAJC12, DNAJC4, DNASE1, DNM1, DNM2, DOK5, DPP10, DPP9, DPYD, DSC2, DTWD1, DTX3, DUSP19, DVL2, DYDC2, DYM,
EBAG9, EEF1AKMT3, ELK1, EML4, ENO3, ENOX2, ENPP1, ENPP5, ENTPD3, EPB41L4B, EPB41L5, EPO, EPOR, EPS15L1, ERC2, ERO1B, ESR1, ESYT3, ETV1, ETV2, ETV5, EXOC4, EXOC6B, EXOSC9, EYA3,
F11, F13B, FAM120A, FAM161A, FAM174B, FAM185A, FAM186A, FAM204A, FAM3B, FAM47E, FAM47E-STBD1, FAN1, FBXL18, FBXO10, FBXO22, FBXO24, FBXO3, FBXO45, FBXW10, FBXW10B, FCGR1A, FCGR1BP, FEM1B, FERMT1, FEV,
FGF12, FGF3, FGF5, FGFR2, FGFRL1, FGL1, FIZ1, FKBP11, FLCN, FLI1, FMN2, FNDC8, FNDC9, FOXD4, FOXD4L1, FOXD4L3, FOXD4L4, FOXD4L5, FOXD4L6, FOXP2, FTCD, FUT8, FUT9, FZD3, G6PC1,
GABRR3, GAREM1, GAS2, GATA4, GATM, GCAT, GDF15, GFAP, GINS2, GIPR, GIT2, GJA10, GK5, GLE1, GLI3, GLRB, GLRX3, GLS2, GLYAT, GMCL1, GMCL2, GMNN, GNAS, GNMT, GOSR2,
GP2, GPR173, GPR55, GRAMD4, GRIA2, GRIK1, GRIN1, GRIN2B, GSC2, GSK3A, GSTA1, GSTA2, GSTA3, GSTA5, GSTCD, HAL, HDLBP, HECW2, HGD, HHLA1, HIF3A, HKDC1, HOMER2, HOOK1, HPCAL4,
HRH3, HSFY1, HSFY2, HTR1A, HUS1, IBSP, ICA1L, ICAM1, IDUA, IGF2BP3, IGLL1, IGLL5, IL12RB1, IL17C, IL1RN, IL20RA, IL38, IL4, IL5RA, ILRUN, INSL6, INTS10, INTS15, IPO9, IQCH,
IRAK2, ITPRID2, JADE1, JAM3, JPH1, KANK2, KAT5, KCNJ16, KCNJ5, KCNK13, KCNK7, KCNN2, KCTD15, KCTD6, KDM5B, KDM8, KIF26A, KIF6, KIR2DL1, KIR2DL2, KIR2DL3, KIR2DL4, KIR2DL5A, KIR2DL5B, KIR2DP1,
KIR2DS1, KIR2DS2, KIR2DS3, KIR2DS4, KIR2DS5, KIR3DL1, KIR3DL2, KIR3DL3, KIR3DP1, KIR3DS1, KIZ, KLC4, KLF12, KLF15, KLHDC4, KLHDC7A, KLHL1, KLHL22, KLHL23, KLHL32, KLK1, KLK12, KNG1, KPNA4, KRT78,
KRTAP4-11, LARP1, LARP1B, LDB3, LGALSL, LGI4, LIAS, LIG3, LIMK1, LINGO2, LMNTD2, LOXHD1, LOXL2, LPAR3, LPO, LRFN2, LRIG1, LRP1B, LRRC10B, LRRC43, LRRN2, LRRN4, LSM14B, LTBP3, LYPD5,
MACF1, MACROD1, MAD2L1, MAN2C1, MAP3K13, MAP7, MAP9, MAPK15, MAPT, MARK1, MARS2, MAST2, MATCAP2, MBD3L1, MBD5, MBNL2, MC2R, MCM4, MCOLN3, MDH1B, MDM2, MED31, MEGF11, METTL15, METTL15P1,
MFAP3, MIB2, MINK1, MLANA, MLC1, MMRN2, MOB3A, MORC1, MPP7, MPPED2, MPV17L, MRO, MROH8, MRPL20, MSANTD1, MSH6, MSRB1, MSTN, MTCP1, MTHFD2L, MTSS2, MTUS1, MUC15, MVB12B, MYBPH,
MYCL, MYCLP1, MYH2, MYH3, MYL7, MYLIP, MYLK3, MYO1B, MYO3A, MYOZ3, N4BP2, N4BP2L1, NAA11, NADK2, NCALD, NCAN, NCKIPSD, NDUFAF5, NEDD4L, NEU3, NEUROG1, NFKB2, NHSL2, NLRC4, NLRP2,
NLRP7, NMD3, NOL6, NOM1, NPAS1, NPAS3, NPC1L1, NPHP1, NPPA, NPPC, NR5A2, NR6A1, NRCAM, NRG4, NRL, NRXN3, NSD2, NSUN4, NTNG1, NUCB2, NUP160, NUP54, NXPH2, OCLN, ODF4,
OR1A1, OR1A2, OR2L2, OR2L3, OR2L5, OR2L8, OR6B1, P2RX2, P4HB, PABIR3, PACRG, PACSIN1, PADI2, PADI4, PAIP2B, PAK3, PAK5, PARVA, PATJ, PAX1, PAX3, PAX8, PBLD, PCARE, PCDH10,
PCDHB13, PCDHB4, PCDHB8, PCDHGC4, PCYT2, PDCD2, PDCD4, PDCL2, PDE1C, PDE3A, PDGFC, PDIA2, PDX1, PDYN, PEG10, PELI2, PEX13, PEX5L, PGBD5, PGLYRP3, PHLDB2, PIDD1, PIGC, PIK3R2, PIK3R5,
PITHD1, PITPNM1, PKIB, PLA2G12A, PLAC1, PLPP5, PM20D1, PNLIPRP1, PNPLA1, POGLUT1, POLA2, POLD4, POLDIP2, POLR1D, PON3, POU1F1, POU2AF1, PPFIBP1, PPP1R9A, PPP2R2D, PPP2R3B, PPP4R3B, PRB1, PRB2, PRB3,
PRB4, PRDM2, PRDX4, PRH1, PRH2, PRKAA2, PRKAG2, PRLR, PRMT1, PRMT8, PROX1, PRPF31, PRRG2, PRTG, PRUNE1, PSEN2, PSG1, PSG3, PSG4, PSG6, PSG7, PSG8, PSG9, PTPN20, PURB,
PXMP4, PYGO2, QPRT, QTRT1, RAB26, RAB39B, RAB7A, RAD21L1, RASSF4, RASSF8, RBBP9, RBM20, RCAN3, RCOR3, REST, RFC2, RFC3, RFFL, RFX4, RGMB, RGS11, RGS13, RGS14, RGS22, RIMBP2,
RIPOR1, RMC1, RMDN1, RNF180, RNFT1, ROPN1L, RORA, RPS29, RPS6KA6, RPUSD3, RRBP1, RSPH14, RUBCN, RUFY2, RYR2, S100G, S1PR3, SAMD1, SAP30L, SAR1B, SCAF4, SCEL, SCOC, SCUBE1, SDHB,
SDHC, SEC11C, SEC61A1, SEL1L, SEL1L2, SEMA6C, SEMA6D, SENP6, SERPINB13, SERPINI2, SETMAR, SEZ6L2, SFXN4, SGPP1, SHANK2, SIGLEC10, SIGLEC11, SIGLEC16, SIRT5, SKIC3, SKP2, SLAIN1, SLC13A3, SLC15A4, SLC16A10,
SLC1A2, SLC25A15, SLC25A21, SLC25A30, SLC25A37, SLC25A42, SLC25A45, SLC29A2, SLC2A13, SLC30A5, SLC35D3, SLC39A14, SLC39A5, SLC39A8, SLC4A4, SLC5A4, SLC6A19, SLC6A4, SLC7A2, SLITRK1, SMC1B, SMLR1, SNRPE, SNX25, SOHLH2,
SPACA4, SPAG17, SPAM1, SPRYD7, SPSB4, SPTLC1, SPX, SRSF12, SSC4D, SSH1, SSMEM1, SSR3, SSTR4, SSX1, SSX2, SSX2B, SSX3, SSX4, SSX4B, SSX5, SSX6P, SSX7, SSX8P, SSX9P, ST3GAL3,
ST6GALNAC5, ST8SIA3, STK24, STK32B, STK35, STOX2, STX19, STXBP6, STYXL1, SUFU, SV2B, SV2C, SVIL, SVIP, SWT1, SYBU, SYT5, SYT7, SYTL1, SZT2, TACR2, TACSTD2, TANGO6, TASOR, TBCEL,
TC2N, TCAIM, TCEA3, TCP11L2, TDRP, TENM3, TERB2, TERF2, TEX11, TFAP4, TGFBR1, THADA, TIFA, TINCR, TKTL1, TLCD4, TLE1, TMED6, TMEM126B, TMEM220, TMEM229B, TMEM232, TMEM238L, TMEM245, TMEM26,
TMEM74, TMPRSS2, TNFRSF11B, TNFRSF18, TNK2, TNRC6C, TOM1L1, TPCN2, TPD52L3, TPST2, TRABD, TRHDE, TRIM10, TRIM43, TRIM43B, TRIM44, TRIM49, TRIM49B, TRIM49C, TRIM49D1, TRIM49D2, TRIM50, TRIM51, TRIM51G, TRIM64,
TRIM64B, TRIM64C, TRIM77, TRMT44, TROAP, TRPC4, TRPM3, TRUB1, TSN, TSSK6, TUBGCP2, TXNL4A, UBE4B, UBTF, UCN2, UFL1, ULK2, UMODL1, UNC5C, UNKL, UPB1, UQCC1, UROS, USP13, USP44,
USP9Y, UTP15, VDR, VEPH1, VIPR2, VMA21, VN1R4, VPS37D, VPS8, VSTM2L, VSX1, VWA1, VWA5B2, VXN, WDR17, WDR93, WFDC10A, WFDC10B, XPO7, XTBD1, YAF2, YKT6, YME1L1, ZBTB18, ZBTB6,
ZDBF2, ZDHHC2, ZFP36L1, ZFPL1, ZFR2, ZG16, ZKSCAN3, ZKSCAN4, ZKSCAN7, ZKSCAN8, ZNF117, ZNF221, ZNF284, ZNF287, ZNF317, ZNF384, ZNF418, ZNF431, ZNF490, ZNF583, ZNF595, ZNF708, ZNF711, ZNF716, ZNF718,
ZNF726, ZNF728, ZNF732, ZNF852, ZNF865, ZNF90, ZSCAN20

Study: PMC9643577
